Organism: Mus musculus
Source: miEAA, NPInter mature

microRNAs (1):
mmu-miR-378a-5p

microRNA set: TRAF5
